liver disease, chronic
Homo sapiens, Harmonizome dataset GAD Gene-Disease Associations

disease cluster belonging to disease group metabolic (Genetic Association Database)

Set type: disease
Association: gene-disease associations curated from genetic association studies
Measurement: genetic association by data aggregation from genome-wide association and other genetic association studies

Genes (8):
- CFTR (CF transmembrane conductance regulator)
- HFE (homeostatic iron regulator)
- KRT18 (keratin 18)
- KRT8 (keratin 8)
- LMAN1 (lectin, mannose binding 1)
- MMP1 (matrix metallopeptidase 1)
- MMP2 (matrix metallopeptidase 2)
- MMP3 (matrix metallopeptidase 3)
